Organism: Homo sapiens
Source: Enrichr library BioPlex 2017
Set type: proteins that physically interact with the named protein or belong to its complex
Resource: http://bioplex.hms.harvard.edu/

Genes (14):
- CTBP1 (C-terminal binding protein 1)
- H2BC1 (H2B clustered histone 1)
- HDAC1 (histone deacetylase 1)
- L3MBTL1 (L3MBTL histone methyl-lysine binding protein 1)
- MIER2 (MIER family member 2)
- SIRT6 (sirtuin 6)
- SUV39H1 (SUV39H1 histone lysine methyltransferase)
- SUV39H2 (SUV39H2 histone lysine methyltransferase)
- XAGE2 (X antigen family member 2)
- XAGE3 (X antigen family member 3)
- ZBTB46 (zinc finger and BTB domain containing 46)
- ZNF211 (zinc finger protein 211)
- ZNF223 (zinc finger protein 223)
- ZNF462 (zinc finger protein 462)

Gene set: EHMT2
